microRNA set: EKC/KEOPS complex (GO:0000408)
Species: Homo sapiens
Database: miEAA, GO Annotations indirect mature

microRNAs (67):
hsa-miR-1227-3p, hsa-miR-1234-3p, hsa-miR-1277-5p, hsa-miR-1285-3p, hsa-miR-1286, hsa-miR-155-5p, hsa-miR-15b-3p, hsa-miR-196a-3p, hsa-miR-196a-5p, hsa-miR-26b-5p, hsa-miR-302f, hsa-miR-3187-5p, hsa-miR-345-3p, hsa-miR-3622a-3p, hsa-miR-3622b-3p, hsa-miR-3664-3p, hsa-miR-3913-3p, hsa-miR-3929, hsa-miR-4252, hsa-miR-4293, hsa-miR-4311, hsa-miR-4433a-3p, hsa-miR-4436a, hsa-miR-4478, hsa-miR-4482-3p,
hsa-miR-4695-5p, hsa-miR-4725-5p, hsa-miR-4766-5p, hsa-miR-4768-3p, hsa-miR-4786-5p, hsa-miR-4793-3p, hsa-miR-485-5p, hsa-miR-489-3p, hsa-miR-5000-3p, hsa-miR-5003-3p, hsa-miR-505-5p, hsa-miR-510-5p, hsa-miR-512-5p, hsa-miR-514a-3p, hsa-miR-514b-3p, hsa-miR-5189-5p, hsa-miR-539-5p, hsa-miR-544b, hsa-miR-548c-3p, hsa-miR-550b-2-5p, hsa-miR-5690, hsa-miR-5700, hsa-miR-612, hsa-miR-6165, hsa-miR-627-3p,
hsa-miR-630, hsa-miR-661, hsa-miR-6765-3p, hsa-miR-6771-3p, hsa-miR-6849-3p, hsa-miR-6850-3p, hsa-miR-6860, hsa-miR-6884-5p, hsa-miR-7107-5p, hsa-miR-7159-3p, hsa-miR-7162-3p, hsa-miR-7703, hsa-miR-7849-3p, hsa-miR-7977, hsa-miR-873-5p, hsa-miR-877-3p, hsa-miR-939-3p
